# negative regulation of R7 cell differentiation

Organism: Drosophila melanogaster
Source: Gene Ontology annotations
Aspect: biological process
Evidence codes: IGI genetic interaction; IMP mutant phenotype

Any process that stops, prevents, or reduces the frequency, rate or extent of R7cell differentiation.

Genes annotated directly (6):
- alph (alphabet): involved in, IGI with aop PMID:16600208
- aop (anterior open): involved in, IMP PMID:28306024; IMP PMID:7781063; IMP PMID:8047146; IGI with Ras85D PMID:8722784
- RasGAP1 (Ras GTPase activating protein 1): involved in, IGI with sev PMID:1547500
- sl (small wing): involved in, IMP PMID:9811587
- Socs36E (Suppressor of cytokine signaling at 36E): involved in, IMP PMID:19083999; IGI with sev PMID:20980384
- ttk (tramtrack): involved in, IMP PMID:20003234; IMP PMID:9267027

Further genes annotated to more specific terms (1):
cdi

Identifier: GO:0045677
Synonyms: down regulation of R7 differentiation; down-regulation of R7 differentiation; downregulation of R7 differentiation; negative regulation of R7 differentiation
Parent terms: is a regulation of R7 cell differentiation; is a negative regulation of compound eye photoreceptor cell differentiation
Regulates: negatively regulates R7 cell differentiation
Child terms with annotated genes: negative regulation of sevenless signaling pathway (5)
